Set: kidney cortex cysts
Species: Mus musculus (genes given as human orthologs)
Database: Harmonizome dataset MPO Gene-Phenotype Associations
Link: http://www.informatics.jax.org/searches/Phat.cgi?id=MP:0000522
Set type: phenotype
Association: gene-phenotype associations from phenotyping studies of knockout mice
Measurement: association by various assays depending on phenotype

Genes (29):
- AQP11 (aquaporin 11)
- BCL2 (BCL2 apoptosis regulator)
- BDKRB2 (bradykinin receptor B2)
- BICC1 (BicC family RNA binding protein 1)
- CDKN2C (cyclin dependent kinase inhibitor 2C)
- CHRNA3 (cholinergic receptor nicotinic alpha 3 subunit)
- CRIM1 (cysteine rich transmembrane BMP regulator 1)
- CYS1 (cystin 1)
- GDNF (glial cell derived neurotrophic factor)
- GLIS2 (GLIS family zinc finger 2)
- GLIS3 (GLIS family zinc finger 3)
- GPC3 (glypican 3)
- INPP5E (inositol polyphosphate-5-phosphatase E)
- INVS (inversin)
- MAFB (MAF bZIP transcription factor B)
- MKS1 (MKS transition zone complex subunit 1)
- NEK1 (NIMA related kinase 1)
- NEK8 (NIMA related kinase 8)
- NPHS1 (NPHS1 adhesion molecule, nephrin)
- OVOL1 (ovo like transcriptional repressor 1)
- PKD1 (polycystin 1, transient receptor potential channel interacting)
- PKD2 (polycystin 2, transient receptor potential cation channel)
- PTGS2 (prostaglandin-endoperoxide synthase 2)
- SLC2A9 (solute carrier family 2 member 9)
- TNS1 (tensin 1)
- UOX (urate oxidase (pseudogene))
- VHL (von Hippel-Lindau tumor suppressor)
- WT1 (WT1 transcription factor)
- WWTR1 (WW domain containing transcription regulator 1)
